NFE2L2 (NFE2 like bZIP transcription factor 2) (part 2 of 6)
Homo sapiens, UniBind robust binding sites

Method: ChIP-seq peaks with a well-placed motif match, within 1000 bases of a transcription start site; from most of the collection's experiments

Genes with a site, most supported first, continued:
CCDC107, RMRP, GNE, ZBTB5, ANXA1, GCNT1, CEP78, ENSG00000289440, PSAT1, CTSL, SECISBP2, LOC101927847, ENSG00000289123, NINJ1, ENSG00000289031, PTCH1, ERCC6L2-AS1, ERCC6L2, CDC14B, CORO2A, ELP1, ABITRAM, ECPAS, DNAJC25, DNAJC25-GNG10,
LRRC37A5P, HSDL2, POLE3, C9orf43, TRAF1, RBM18, MRRF, AL359636.1, AL359636.2, LOC613206, FPGS, SLC25A25, PTGES2, PTGES2-DT, SPTAN1, LRRC8A, KYAT1, NUP188, DOLK, SETX, GTF3C4, DDX31, MED22, RPL7A, RNU6ATAC,
MRPS2, PIERCE1, LINC02846, EDF1, TRAF2, MIR4479, TUBB4B, TMSB4X, TCEANC, SAT1, SAT1-DT, LOC127933115, EIF2S3, ENSG00000289570, DUSP21, UBA1, ZNF81, CCNB3, KDM5C, SNX12, JPX, ENSG00000274430, ENSG00000276784, SRPX2, GLA,
HNRNPH2, CUL4B, TEX13C, ABCD1, EMD, G6PD, SAMD11, KLHL17, PLEKHN1, INTS11, CPTP, DVL1, CCNL2, MRPL20-AS1, SSU72-AS1, MIB2, AL691432.2, LRRC47, LINC01134, HES3, KLHL21, DNAJC11, CAMTA1, PER3, PARK7,
ERRFI1, ENSG00000238290, SLC45A1, RNU6-304P, RNA5SP40, PIK3CD-AS2, AL139424.3, CENPS, CENPS-CORT, AL139424.1, DFFA, PEX14, EXOSC10, ENSG00000230337, MTHFR, CLCN6, RNU5E-1, AL021155.5, MFN2, AL096840.2, TNFRSF8, VPS13D, CASP9, DNAJC16, ZBTB17,
EPHA2, RCC2, UBR4, EMC1-AS1, MRTO4, EMC1, SLC66A1, AKR7A2, AL139254.3, PINK1, MIR6084, LINC00339, LINC01635, ENSG00000289694, KDM1A, TEX46, HNRNPR, ZNF436, ZNF436-AS1, PITHD1, ELOA-AS1, PNRC2, SRSF10, SRRM1, CLIC4,
AUNIP, AL033528.2, PAFAH2, DHDDS, RPS6KA1, ENSG00000289452, AL512408.1, PIGV, TMEM222, GPR3, FAM76A, AL020997.5, RNU6-1245P, RPA2, EYA3, ATP5IF1, ENSG00000290123, SESN2, RCC1, SNHG12, SNORA16A, TAF12, YTHDF2, ENSG00000289291, EPB41,
LOC400748, ENSG00000284543, PEF1, ENSG00000235790, AC114488.3, AL354919.2, SPOCD1, PTP4A2, LOC128031832, KHDRBS1, TMEM39B, ENSG00000290045, HDAC1, SYNC, PHC2, TMEM35B, ENSG00000284773, SFPQ, PSMB2, AGO1, AGO3, ADPRS, TRAPPC3, THRAP3, OSCP1,
SNIP1, MANEAL, INPP5B, RRAGC, RRAGC-DT, MACF1, LOC130932201, LINC02811, ZMPSTE24, ENSG00000259943, ZFP69B, ZFP69B-DT, P3H1, C1orf50, ENSG00000283580, ST3GAL3, ENSG00000236200, CCDC24, DMAP1, AKR1A1, MAST2, RAD54L, NSUN4, ENSG00000291138, LINC01398,
MOB3C, STIL, RNF11, RAB3B, ZYG11A, TTC4, OMA1, AL035411.3, JUN, ENSG00000290013, NFIA, TM2D1, USP1, ALG6, ROR1-AS1, LINC01359, DNAJC6, ENSG00000290094, PDE4B, SERBP1, GADD45A, SRSF11, PIGK, ENSG00000289212, TTLL7,
ENSG00000289881, ENSG00000267561, PKN2, PKN2-AS1, GTF2B, ENSG00000234518, LRRC8B, AL596214.1, ZNF326, ENSG00000228175, EVI5, DIPK1A, ENSG00000289544, ABCD3, AC118469.2, F3, ENSG00000288736, CNN3, AL683887.1, PALMD, SLC35A3, AC118553.1, ENSG00000283761, RTCA, ENSG00000224616,
SLC30A7, DPH5, DPH5-DT, S1PR1, ENSG00000227832, STXBP3, WDR47, SARS1, CYB561D1, AMPD2, GNAT2, GSTM3, EPS8L3, STRIP1, LOC105378895, KCNC4, KCNC4-DT, LAMTOR5, LAMTOR5-AS1, LRIF1, AL360270.3, TMIGD3, INKA2-AS1, WNT2B, ST7L,
CAPZA1, SLC16A1, ENSG00000226419, TRIM33, NRAS, VANGL1, ATP1A1-AS1, CD58, WARS2, WARS2-AS1, SEC22B, RNVU1-2A, RNVU1-14, AC245014.3, POLR3C, RNF115, NUDT17, PIAS3, RNVU1-22, H2AC20, VPS45, ENSG00000285184, MRPS21, PRPF3, ECM1,
ADAMTSL4, MIR4257, GABPB2, LYSMD1, ENSG00000163156, PIP5K1A, PSMD4, MRPL9, OAZ3, ENSG00000238279, S100A6, ILF2, ENSG00000289935, DENND4B, MIR6737, CREB3L4, TPM3, UBAP2L, LTAP1, UBE2Q1, KCNN3, EFNA4, EFNA4-EFNA3, EFNA3, EFNA1,
TRIM46, KRTCAP2, MUC1, THBS3-AS1, MIR92B, ENTREP3, HCN3, FDPS, RXFP4, LAMTOR2, LOC124900449, TSACC, CCT3, MEF2D, ENSG00000288835, CRABP2, METTL25B, ISG20L2, MRPL24, IFI16, DUSP23, DCAF8, DCAF8-DT, B4GALT3, AL592295.4,
AL592295.5, FCRLB, DDR2, AL356441.1, MGST3, ALDH9A1, ENSG00000215838, UCK2, MPC2, DCAF6, TIPRL, SLC19A2, Z99572.1, PRRC2C, VAMP4, DNM3, PIGC, PRDX6-AS1, PRDX6, TEX50, MRPS14, COP1, ENSG00000236021, ENSG00000120341, TOR3A,
TOR1AIP1, AL353708.3, CEP350, AL353708.1, QSOX1, XPR1, GLUL, RNASEL, SMG7-AS1, SMG7, ENSG00000289099, TSEN15, NIBAN1, RNF2, TPR, ODR4, GLRX2, ZBTB41, ENSG00000290127, ZNF281, KIF14, DDX59-AS1, CAMSAP2, TMEM9, ACTG1P25,
ENSG00000291234, KLHL12, ADIPOR1, CYB5R1, TMEM183A, LINC01353, ZC3H11A, ZBED6, RBBP5, NUAK2, LEMD1, ELK4, SLC45A3, SLC41A1, ENSG00000286619, IKBKE, AC244034.2, YOD1, CD55, CR1L, CD46P1, AL034351.3, ATF3, ENSG00000237980, BATF3,
NSL1, TATDN3, FLVCR1, FLVCR1-DT, ENSG00000282718, ANGEL2, RPS6KC1, CENPF, LYPLAL1, LYPLAL1-DT, SLC30A10, LINC02817, DUSP10, BROX, AIDA, TLR5, DEGS1, DNAH14, ENAH, ENSG00000289602, SRP9, PARP1, STUM, C1orf35, MRPL55,
H2AC25, H2BC26, NUP133, ENSG00000223635, COG2, TRIM67, SPRTN, EXOC8, EGLN1, TSNAX, TSNAX-DT, TSNAX-DISC1, ENSG00000287856, SIPA1L2, MAP3K21, COA6, COA6-AS1, TARBP1, LINC01132, LNCATV, ENSG00000258082, RBM34, ENSG00000289114, B3GALNT2, FMN2,
ADSS2, COX20, HNRNPU, BX323046.1, DRC8, ENSG00000272195, SMYD3, TFB2M, CNST, RPL7AP82, SCCPDH, ENSG00000227671, IDI1, PITRM1, KLF6, ENSG00000288755, AKR1E2, NET1, PFKFB3, LOC105376387, SFMBT2, KIN, ATP5F1C, AL355870.1, CDNF,
HSPA14, MSANTD7, SUV39H2, ENSG00000272853, RPP38, RPP38-DT, ST8SIA6, MIR1915, SKIDA1, AL358780.1, OTUD1, AL512603.2, KIAA1217, ARHGAP21, THNSL1, GPR158, ENSG00000289350, RNU6-490P, BAMBI, SVIL-AS1, LOC105376473, MAP3K8, ENSG00000289874, ZNF438, AL359546.1,
LOC124906892, CCDC7, ENSG00000286409, ITGB1, ENSG00000288987, FZD8, ZNF248, ENSG00000236514, ZNF25, ZNF25-DT, ENSG00000290535, SEPTIN7P9, LOC441666, CSGALNACT2, CSGALNACT2-DT, HNRNPF, AL139237.1, LINC02659, DEPP1, NCOA4, MAPK8, AC069547.2, SGMS1, ASAH2B, AL589794.2,
DKK1, PRKG1-AS1, MIR3924, CISD1, TFAM, LOC107984236, EGR2, NRBF2, JMJD1C, JMJD1C-AS1, SLC25A16, CCAR1, VPS26A, SUPV3L1, LOC101928994, FAM241B, PPA1, CDH23, DDIT4, DNAJC9, DNAJC9-AS1, ENSG00000288559, USP54, AC073389.1, CHCHD1,
ENSG00000288823, NDST2, ENSG00000272916, VCL, KAT6B, COMTD1, DLG5, RPS24, ZMIZ1-AS1, ZMIZ1, TSPAN14, ENSG00000226659, GLUD1, MINPP1, ENSG00000286445, PTEN, KLLN, MLDHR, PANK1, PANK1-AS1, KIF20B, AL157400.3, LINC02653, ANKRD1, PCGF5,
CPEB3, MARCHF5, EXOC6, CCNJ, ZNF518A, AC021037.1, MMS19, ANKRD2, ZFYVE27, R3HCC1L, GOT1-DT, COX15, CUTC, ENSG00000285932, CWF19L1, OLMALINC, ENSG00000289301, SLF2, AL138762.1, KAZALD1, ENSG00000288844, POLL, DPCD, HPS6, LDB1,
PPRC1, NOLC1, GBF1, FBXL15, NT5C2, ITPRIP, MXI1, AL360182.2, SMNDC1, HSPA12A, ENO4, SHTN1, AC023283.1, PDZD8, CACUL1, RGS10, BAG3, NSMCE4A, TACC2, FAM24B, C10orf88B, OAT, AL731577.2, ENSG00000289280, EDRF1,
EDRF1-DT, AL158835.2, UROS, BCCIP, LINC00601, BNIP3, INPP5A, CALY, MIR6743, RNH1, LRRC56, RASSF7, LMNTD2, LMNTD2-AS1, AC131934.1, EPS8L2, RPLP2, TSPAN4, AP2A2, TOLLIP, TOLLIP-DT, TSSC4, PHLDA2, NAP1L4, STIM1,
STIM1-AS1, TRIM68, FHIP1B, CNGA4, ARFIP2, TIMM10B, ENSG00000283977, TAF10, MRPL17, ZNF215, AC087280.2, EIF3F, ENSG00000255159, AKIP1, NRIP3, NRIP3-DT, ZNF143, ZNF143-AS1, ENSG00000289518, SBF2-AS1, LINC02709, AMPD3, LOC124902629, ENSG00000289919, TEAD1,
RRAS2, C11orf58, NUCB2, NCR3LG1, AC124798.2, HPS5, GTF2H1, NAV2, PRMT3, FANCF, SVIP, AC006299.1, CCDC34, LIN7C, BDNF-AS, BDNF, ARL14EP, ARL14EP-DT, PAX6, RCN1, DEPDC7, EHF, CD44, CD44-DT, AL133330.1,
TTC17, AC087276.2, ACCS, CD82, PRDM11, AC044839.2, CRY2, ENSG00000289990, DGKZ, MDK, CHRM4, CKAP5, LRP4-AS1, MADD, SLC39A13-AS1, CELF1, FNBP4, OR5M11, CNOT12, TIMM10, ZDHHC5, SELENOH, ENSG00000254732, OR1S1, LPXN,
LOC102723575, PATL1, RN7SKP192, AP000640.1, CCDC86, AP000777.2, TKFC, DDB1, LRRC10B, MIR4488, SYT7, BEST1, AP003064.1, TUT1, ENSG00000255508, MTA2, GANAB, TAF6L, AP001160.2, TMEM223, MIR6514, NXF1, RTN3, ZFTA, ENSG00000288852,
FERMT3, FKBP2, LOC114841035, GPR137, ESRRA, PRDX5, TRMT112, MIR7155, LINC02724, NRXN2, RASGRP2, CDC42BPG, BATF2, ARL2, ARL2-SNX15, SNX15, ENSG00000270775, SAC3D1, VPS51, SYVN1, CAPN1, CAPN1-AS1, POLA2, ENSG00000285816, AP000944.6,
DPF2, NEAT1, ENSG00000278144, ENSG00000278050, MALAT1, TALAM1, ZNRD2, ENSG00000260233, ENSG00000290026, MAP3K11, RNASEH2C, MUS81, CFL1, CCDC85B, BANF1, EIF1AD, KLC2, B4GAT1, B4GAT1-DT, SLC29A2, LOC124900311, MRPL11, PELI3, BBS1, CCS,
CCDC87, RBM4B, SPTBN2, TOP6BL, RCE1, LRFN4, MIR6860, AP001885.2, POLD4, AP003419.2, RPS6KB2, TMEM134, NUDT8, ALDH3B1, NDUFS8, GLTC1, TCIRG1, ENSG00000289908, KMT5B, ENSG00000255606, CCND1, RNF121, XNDC1N, XNDC1N-ZNF705EP-ALG1L9P, ANAPC15,
INPPL1, PDE2A-AS1, STARD10, FCHSD2, ARHGEF17, RELT, AP002770.1, DNAJB13, LIPT2, LIPT2-AS1, POLD3, SPCS2, XRRA1, ENSG00000255507, THAP12, GVQW3, TSKU, AP003119.3, AQP11, CLNS1A, RSF1, AAMDC, INTS4, NDUFC2, NDUFC2-KCTD14,
PRCP, RAB30, RAB30-DT, PCF11, CCDC83, ENSG00000279742, FZD4, FZD4-DT, SMCO4, CEP295, TAF1D, PANX1, ENSG00000250519, AMOTL1, ENSG00000270689, MTMR2, MAML2, DCUN1D5, SLC35F2, CUL5, AP003307.1, ACAT1, AP002433.1, POGLUT3, ALG9,
CFAP68, FDXACB1, ENSG00000258529, LINC02762, USP28, BUD13, BUD13-DT, PAFAH1B2, ENSG00000254678, UBE4A, KMT2A, IFT46, PHLDB1, DDX6, AP004609.3, BCL9L, RPS25, TRAPPC4, ENSG00000283704, H2AX, LOC124900316, ENSG00000289553, ARHGEF12, TBCEL, AP000926.2,
ZNF202, ENSG00000290080, OR8F1P, ROBO3, ROBO4, RPUSD4, SIRAL1, FOXRED1, SRPRA, SNX19, VPS26B, NCAPD3, ACAD8, THYN1, KDM5A, CCDC77, LOC105369595, FBXL14, AC005293.1, TULP3, TSPAN9, FERRY3, RAD51AP1, TNFRSF1A, NOP2,
ING4, AC125494.1, ZNF384, ENSG00000289303, MLF2, PTMS, PTPN6, C1R, FOXJ2, NECAP1, ENSG00000279865, RIMKLB, CLEC1B, SMIM10L1, AC134349.1, ENSG00000255790, CREBL2, DDX47, RPL37AP9, GPRC5D-AS1, H4C16, AEBP2, SPX, CMAS, SSPN-AS1,
ITPR2, STK38L, PPFIBP1, MRPS35, ENSG00000256377, CCDC91, AC022364.1, ETFBKMT, AMN1, AMN1-AS1, RESF1, ENSG00000255760, BICD1, BICD1-AS1, FGD4, DNM1L, ALG10B, CPNE8, KIF21A, SLC2A13, GXYLT1, PLEKHA8P1, ANO6, SLC38A4-AS1, AMIGO2,
PCED1B, AC008083.2, RAPGEF3, SLC48A1, AC074029.3, KANSL2, DDX23, RND1, RHEBL1, DHH-AS1, TUBA1B, TUBA1A, AQP6, COX14, AC074032.1, LIMA1, DIP2B, NR4A1, ATG101, SPRYD3, EIF4A1P4, CSAD, ZNF740, PFDN5, ENSG00000288663,
SP1, HOXC9, HOXC-AS1, COPZ1, OR10AE3P, RDH5, GDF11, DNAJC14, TMEM198B, RAB5B, RPS26, AC034102.3, PA2G4, RNF41, ENSG00000274823, SPRYD4, BAZ2A, NACA, HSD17B6, PRIM1, COXFA4L2, INHBE, TSPAN31, METTL1, EEF1AKMT3,
ENSG00000257921, CTDSP2, ATP23, SLC16A7, MIRLET7I, LINC01465, MIRLET7IHG, AC048341.2, RXYLT1, KICS2, ENSG00000243024, AC026124.2, ENSG00000255866, LINC02454, HELB, CAND1, RAP1B, ENSG00000289173, CPM, CPSF6, CNOT2, PRANCR, TSPAN8, LINC02882, GLIPR1L2,
PHLDA1, BBS10, OSBPL8, ENSG00000257526, ZDHHC17, E2F7, AC027288.1, PPP1R12A, PPP1R12A-AS1, AC091214.1, SLC6A15, ENSG00000139323, POC1B-GALNT4, ATP2B1, ATP2B1-AS1, EEA1, ENSG00000257345, LOC105369908, AC138123.1, NUDT4, ENSG00000257252, SOCS2, SOCS2-AS1, PLXNC1, AC073655.3,
NR2C1, CDK17, AC007513.1, TMPO, TMPO-AS1, SLC25A3, ARL1, HSP90B1, TTC41P, MIR3652, TDG, ENSG00000288744, AC089983.2, TCP11L2, POLR3B, RIC8B, ENSG00000257545, CRY1, AC078929.1, RNA5SP371, PWP1, SELPLG, USP30, UBE3B, MVK,
MMAB, IFT81, ATP2A2, ARPC3, GPN3, FAM216A, VPS29, RAD9B, ENSG00000278993, TCTN1, PPP1CC, BRAP, ACAD10, NAA25, PTPN11, PLBD2, SDSL, AC125603.3, FBXW8, FBXO21, WSB2, AC026367.2, RPL17P37, RPLP0, DYNLL1,
NRAV, RNF10, LOC128071547, P2RX4, KDM2B, ORAI1, LINC01089, BCL7A, LINC02985, ZCCHC8, AC127002.2, ARL6IP4, MPHOSPH9, MTRFR, TMED2, ENSG00000247373, GTF2H3, EIF2B1, TCTN2, CCDC92, ZNF664, ENSG00000274874, SCARB1, ENSG00000279650, ENSG00000279283,
NOC4L, DDX51, AC138466.1, LINC02361, ENSG00000280311, ZNF26, ZNF84, ZNF84-DT, ENSG00000260131, MIPEPP3, LOC101928764, MICU2, FGF9, ENSG00000289860, SPATA13, MTIF3, ENSG00000289827, SLC7A1, KATNAL1, ENSG00000237879, BRCA2, ZAR1L, STARD13, AL627232.1, LINC00547,
UFM1, LINC00571, MRPS31, SLC25A15, WBP4, KBTBD6, KBTBD6-DT, KBTBD7, SMIM2-AS1, TSC22D1, CDADC1, ENSG00000288743, PHF11, EBPL, SPRYD7, ENSG00000176124, DLEU2, ENSG00000275559, ENSG00000276089, RNASEH2B, ENSG00000233672, INTS6, INTS6-AS1, WDFY2, DHRS12,
ENSG00000231856, ATP7B, ALG11, VPS36, ENSG00000250299, ENSG00000273784, DIAPH3, ENSG00000276841, COMMD6, CLN5, ENSG00000283208, OBI1, AL137781.1, AL354811.1, ABCC4, AL359502.2, IPO5, ENSG00000260992, UBAC2, UBAC2-AS1, ENSG00000285448, IRS2, AL162497.1, RN7SKP10, RAB20,
ING1, ANKRD10, ATP11A, ENSG00000274922, F10-AS2, OSGEP, APEX1, ANG, RNASE4, ENSG00000259171, METTL17, TRAJ10, TRAJ8, TRAJ7, DAD1, AJUBA, ENSG00000258457, ENSG00000259132, CDH24, LOC105370705, SLC7A8, RNU6-1138P, ENSG00000270433, PPP1R3E, PABPN1,
CHMP4A, ENSG00000254692, KHNYN, CBLN3, SCFD1, RNU6-7, AL161665.2, BAZ1A-AS1, BAZ1A, ENSG00000258704, ENSG00000151327, PPP2R3C, PRORP, ENSG00000258790, RALGAPA1, BRMS1L, AL162311.3, SEC23A, SEC23A-AS1, PNN, MIA2-AS1, KLHL28, TOGARAM1, RNU6-297P, RNA5SP384,
RPS29, RN7SL1, DNAAF2, KLHDC1, KLHDC2, NEMF, RN7SL2, AL627171.1, ENSG00000282885, ENSG00000289531, RN7SKP193, L2HGDH, MAP4K5, ATL1, ENSG00000258537, GNPNAT1, GNPNAT1-DT, DDHD1, DDHD1-DT, AL163953.1, CNIH1, SOCS4, WDHD1, MAPK1IP1L, LGALS3,
KTN1, ARMH4, ARID4A, PSMA3-AS1, DACT1, RPL31P4, DHRS7, PRKCH, PPP2R5E, ENSG00000261242, WDR89, LOC105370532, ZBTB25, ZBTB1, HSPA2, FNTB, GPHN, RDH11, ENSG00000289626, ACTN1, DCAF5, MAP3K9, MAP3K9-DT, DPF3, PSEN1,
ENSG00000133961, PNMA1, BBOF1, ENTPD5, LIN52, AC013451.2, FCF1, AREL1, MLH3, IRF2BPL, AC007686.3, POMT2, GSTZ1, AHSA1, VIPAS39, SNW1, SLIRP-OT1, SEL1L, FLRT2, FLRT2-AS1, SPATA7, ZC3H14, FOXN3, FOXN3-AS1, ENSG00000275198,
DGLUCY, PPP4R3A, ATXN3, GOLGA5, ITPK1, LYSET, MOAP1, ENSG00000259066, CCDC197, AL356017.1, ATG2B, GSKIP, AL158800.1, CCNK, SETD3, EVL, WARS1, WDR25, WDR20, ENSG00000289862, EXOC3L4, CKB, ZFYVE21, XRCC3, ATP5MJ,
INF2, SIVA1, ZBTB42, ENSG00000279140, TEDC1, TJP1, AC022613.2, FAN1, KATNBL1, SLC12A6, LPCAT4, ACTC1, GJD2-DT, ZNF770, DPH6, DPH6-DT, SPRED1, ENSG00000175779, GPR176, GPR176-DT, INAFM2, CCDC9B, CHST14, CCDC32, KNL1,
RHOV, ENSG00000274798, VPS18, ENSG00000251161, DLL4, CHAC1, INO80, EXD1, CHP1, OIP5, NUSAP1, RTF1, JMJD7-PLA2G4B, JMJD7, AC020659.2, SNAP23, TTBK2, TMEM62, TUBGCP4, ZSCAN29, MAP1A, TRIM69, AC051619.7, DUT, DUT-AS1,
DTWD1, FAM227B, USP8, TRPM7, LOC128092252, SPPL2A, DMXL2, ENSG00000259712, RAB27A, AC018926.2, PIGB, PIGBOS1, CCPG1, PIERCE2, MNS1, LINC03065, POLR2M, ICE2, RORA-AS1, VPS13C, ENSG00000259251, TLN2, LACTB, RPS27L, HERC1,
SNX1, SNX22, PPIB, PIF1, CLPX, PARP16, SLC24A1, INTS14, SMAD3, CLN6, ENSG00000260007, ANP32A, RPLP1, ENSG00000245750, LINC02205, MYO9A, ENSG00000260173, STRA6, UBL7, UBL7-DT, COX5A, ENSG00000260483, COMMD4, NEIL1, ENSG00000275645,
SIN3A, PTPN9, IMP3, ENSG00000246877, LOC101929408, SCAPER, LINGO1, TBC1D2B, SH2D7, IDH3A, SKIC8, AC090607.5, IREB2, HYKK, MTHFS, AC015871.7, ST20-MTHFS, ENSG00000288604, MESD, MEX3B, SAXO2, RPS17, ENSG00000278013, ENSG00000284803, ENSG00000260836,
AP3B2, SNHG21, AC105339.6, BTBD1, MIR4515, ZSCAN2, ENSG00000285667, PDE8A, AC103871.1, ENSG00000173867, MIR1179, ABHD2, AC013565.3, POLG, POLG-DT, LOC105371031, MESP1, MESP2, IDH2, ENSG00000259685, SEMA4B, ZNF774, IQGAP1, CRTC3, LINC01585,
MAN2A2, UNC45A, HDDC3, RCCD1, ENSG00000258384, PRC1, SLCO3A1, AC106028.2, AC106028.4, ENSG00000272888, ENSG00000288872, ENSG00000289464, ENSG00000251209, IGF1R, ENSG00000259475, HSP90B2P, MEF2A, SELENOS, TARS3, RHBDF1, MPG, DECR2, STUB1, ANTKMT, LMF1,
BAIAP3, TSR3, GNPTG, UQCC4, CLCN7, TELO2, JPT2, NME3, MRPS34, EME2, MSRB1, RPS2, ENSG00000255198, SNORA78, NHERF2, TRAF7, SNORD60, SNHG19, ENSG00000281010, PGP, E4F1, CCNF, CEMP1, MIR3178, ENSG00000215154,
LOC652276, PRSS27, ENSG00000289222, TNFRSF12A, CLDN6, LOC124900372, LOC124903629, AC108134.2, ZNF263, ZNF174, ZSCAN32, IFT38, TRAP1, CREBBP, ENSG00000288935, GLIS2, VASN, HMOX2, NMRAL1, NUDT16L1, ROGDI, UBN1, ALG1, USP7, HAPSTR1,
TEKT5, CLEC16A, SOCS1, ENSG00000260488, AC007601.2, ERCC4, MRTFB, MIR365A, ARL6IP1, ENSG00000260342, ENSG00000260430, VPS35L, THUMPD1, REXO5, LYRM1, DCUN1D3, ENSG00000258186, METTL9, USP31, COG7, LOC124903667, GGA2, PLK1, AC133552.5, ZKSCAN2,
ZKSCAN2-DT, AC009035.1, KDM8, SGF29, AC020765.2, SH2B1, AC133550.3, RABEP2, NFATC2IP, ENSG00000284685, ENSG00000290680, KIF22, AC009133.2, PAGR1, HIRIP3, INO80E, LOC112694756, PPP4C, GDPD3, DCTPP1, ZNF768, ENSG00000278922, ZNF764, ZNF689, ENSG00000289491,
PRR14, FBRS, ENSG00000280211, MIR762HG, MIR4519, AC135048.3, SETD1A, HSD3B7, TGFB1I1, VN1R66P, SHCBP1, AC096996.3, HEATR3, ENSG00000259843, LINC02168, MT1X, ENSG00000259827, NUP93, NUP93-DT, HERPUD1, ENSG00000260148, DOK4, KATNB1, NDRG4, CNOT1,
CKLF, CKLF-CMTM1, NAE1, PDP2, CBFB, PHAF1, FHOD1, PLEKHG4, CTCF, LOC100505942, AC027682.4, TSNAXIP1, RANBP10, THAP11, NUTF2, ENSG00000261884, PSMB10, DUS2, DDX28, RNU4-30P, UTP4, CHTF8, DERPC, NOB1, ENSG00000260537,
ST3GAL2, TAT-AS1, ZFHX3-AS1, LINC01572, GLG1, ZNRF1, ZFP1, ENSG00000291051, TMEM231, AC025287.2, KARS1, ENSG00000166848, DYNLRB2, ENSG00000259867, CMC2, CENPN, ENSG00000286221, GAN, ENSG00000289067, CMIP, AC099524.1, ENSG00000289733, MPHOSPH6, ENSG00000261029, HSBP1,
CDH13-AS2, ENSG00000288849, MEAK7, COTL1, MTHFSD, FLJ30679, LOC101928708, ENSG00000260498, SLC7A5, BANP, CYBA, MVD, SNAI3-AS1, SNAI3, RNF166, CTU2, ENSG00000224888, PIEZO1, CDT1, ENSG00000197912, CHMP1A, SPATA33, CDK10, LINC02166, SPATA2L,
VPS9D1, TCF25, DEF8, GEMIN4, DBIL5P, AC087392.5, BHLHA9, RILP, DPH1, AC090617.2, MNT, ASPA, EMC6, TAX1BP3, ARRB2, AC004771.4, MIR6864, MIR6865, DERL2, MIS12, BACC1, SLC16A13, PHF23, GABARAP, ENSG00000279641,
ELP5, CTDNEP1, EIF5A, PLSCR3, FGF11, CHRNB1, CD68, RNF227, SNORD118, TMEM107, ENSG00000266824, MIR4521, BORCS6, PFAS, RANGRF, KRABD2, AC135178.4, NDEL1, GAS7, HS3ST3B1, ENSG00000251537, AC005324.5, ZNF286A, ENSG00000255104, ADORA2B,
TTC19, ZSWIM7, ZNF624, AC098850.2, AC104024.4, COPS3, SREBF1, ENSG00000280198, GID4, ATPAF2, ALKBH5, SMCR8, TOP3A, PRPSAP2, MAPK7, SPECC1, AC004702.1, LINC03146, KSR1, TMEM97, POLDIP2, VMA12, ENSG00000258924, SLC46A1, RPL23A,
SNORD42B, TLCD1, AC010761.6, TRAF4, AC010761.2, AC010761.5, DHRS13, MYO18A, TAOK1, AC068025.1, MIR4523, GIT1, AC104564.4, SSH2, GOSR1, ENSG00000290928, ENSG00000264538, CRLF3, AC138207.9, ENSG00000278977, ENSG00000264300, CCT6B, ZNF830, LIG3, NLE1,
SLFN5, AC022916.1, ENSG00000289211, AC015911.2, AP2B1, TAF15, AC015849.2, ZNHIT3, GGNBP2, PSMB3, CWC25, MIR4727, LASP1, CACNB1, FBXL20, AC005288.1, MED1, ORMDL3, LRRC3C, AC090844.2, THRA, CDC6, TOP2A, IGFBP4, KRTAP2-4,
KRT15, EIF1, JUP, AC099811.5, NAGLU, ENSG00000266929, TUBG1, RETREG3, CNTNAP1, CCR10, EZH1, BECN1, MIR6781, PTGES3L-AARSD1, RUNDC1, PTGES3L, IFI35, RND2, TMEM101, HROB, TMUB2, ASB16-AS1, ATXN7L3, ATXN7L3-AS1, UBTF,
AC003102.1, ENSG00000288877, GRN, ACBD4, HEXIM2, ENSG00000224505, ARHGAP27, PLEKHM1, ENSG00000289729, WNT3, GOSR2, ENSG00000261886, ENSG00000262633, ENSG00000262879, CDC27, MYL4, ENSG00000263293, KPNB1-DT, ENSG00000263798, MIR152, NFE2L1-DT, SNX11, HOXB5, HOXB-AS3, HOXB9,
CALCOCO2, ATP5MC1, COL1A1, ENSG00000249406, MRPL27, EME1, CACNA1G, MBTD1, UTP18, COX11, STXBP4, COIL, AKAP1, AKAP1-DT, MRPS23, DYNLL2, DYNLL2-DT, MKS1, LPO, LOC105371841, TSPOAP1-AS1, SEPTIN4-AS1, TRIM37, LOC124904039, PRR11,
SKA2, LOC100996660, AC025048.7, ENSG00000213228, APPBP2, ENSG00000259349, PPM1D, ENSG00000289926, ENSG00000267280, LINC02875, METTL2A, LOC107985020, MRC2, MAP3K3, CCDC47, DDX42, TEX2, CEP95, ENSG00000271779, LRRC37A3, GNA13, CEP112, ENSG00000289587, C17orf58, AC005332.3,
AMZ2, AC005332.4, ENSG00000290793, AC005332.1, PRKAR1A, ABCA5, VCF1, MTNAP1, CDC42EP4, GPRC5C, HID1, CDR2L, ENSG00000270993, SLC16A5, NT5C, ENSG00000279035, SUMO2, NUP85, MIF4GD, GRB2, MIR3678, CASKIN2, TSEN54, SMIM5, RECQL5,
SAP30BP, H3-3B, UNC13D, WBP2, MRPL38, SRP68, EXOC7, UBALD2, SPHK1, MXRA7, AC005837.4, JMJD6, METTL23, PGS1, CYTH1, USP36, TIMP2, C1QTNF1, CBX8, CCDC40, AC087741.1, SLC26A11, SGSH, RNF213, TEPSIN,
NDUFAF8, AC139149.1, FAAP100, CCDC137, OXLD1, MCRIP1, ARHGDIA, PYCR1, DUS1L, FASN, CCDC57, AC132872.1, LINC01970, HEXD, OGFOD3, CYBC1, WDR45B, ENSG00000279613, FN3K, NDC80, METTL4, AP002478.2, LINC00667, AP001496.2, LAMA1,
PTPRM, TWSG1, TWSG1-DT, PPP4R1, AC006238.1, IMPA2, ENSG00000266955, PSMG2, SPIRE1, CEP76, SEH1L, RNU6-316P, GATA6, GATA6-AS1, NPC1, TTC39C, TAF4B, AC090206.1, ENSG00000265888, TRAPPC8, AC009831.1, RNF138, ENSG00000265008, ENSG00000289867, ZSCAN30,
GALNT1, RPRD1A, SETBP1-DT, EPG5, ATP5F1A, ARK2N, DYM, LIPG, ACAA2, SCARNA17, ENSG00000252139, ENSG00000267322, MBD2, POLI, ENSG00000277324, TCF4, WDR7, MALT1, MALT1-AS1, SEC11C, RELCH, PIGN, ZCCHC2, TMX3, LOC124904358,
CYB5A, AC015819.2, TXNL4A, ADNP2, BSG, ENSG00000267751, KISS1R, CIRBP, CIRBP-AS1, FAM174C, NDUFS7, PLK5, AC027307.1, UQCR11, ENSG00000267059, TCF3, AC005256.1, REXO1, MKNK2, AP3D1, ZNF77, TLE6, NCLN, HMG20B, CACTIN,
APBA3, DAPK3, AC011498.1, PLIN3, SAFB2, SAFB, RPL36, HSD11B1L, MICOS13, NDUFA11, ENSG00000267740, ALKBH7, TRIP10, XAB2, PET100, ENSG00000268400, LRRC8E, CD320, RAB11B, RAB11B-AS1, HNRNPM, ENSG00000279827, ZNF414, NFILZ, ZNF317,
ZNF699, ZNF426, ZNF426-DT, ZNF562, PPAN, PPAN-P2RY11, ENSG00000167807, FDX2, PDE4A, QTRT1, CARM1, LDLR, SPC24, KANK2, ENSG00000267174, RAB3D, TMEM205, ZNF627, ZNF441, ENSG00000196826, ENSG00000230310, ZNF564, FBXW9, JUNB, AC018761.2,
DAND5, LYL1, TRMT1, YJU2B, MRI1, C19orf53, AC008686.1, ZSWIM4, ENSG00000267519, BRME1, CC2D1A, PRKACA, ASF1B, ADGRL1-AS1, ENSG00000266913, ADGRE5, GIPC1, NDUFB7, HACL2, AC004257.1, AC020917.2, OCEL1, BABAM1, ENSG00000269307, DDA1,
GTPBP3, SLC27A1, ENSG00000273654, AC005759.1, IQCN, JUND, MIR3188, MIR3189, SSBP4, KXD1, UPF1, SLC25A42, ENSG00000213999, SUGP1, MAU2, UQCRFS1, UQCRFS1-DT, PLEKHF1, RHPN2, ENSG00000289378, CEBPA, CEBPA-DT, CEBPG, KCTD15, GARRE1,
GPI, LINC01531, TMEM147, TMEM147-AS1, HAUS5, HAUS5-DT, KMT2B, WDR62, THAP8, ZNF146, ZNF565, AC092295.1, ZNF260, ZNF790, ZFP30, SIPA1L3, WDR87, C19orf33, CATSPERG, AC005625.1, TSLIG3C, MAP4K1, EIF3K, PAF1, MED29,
RPS16, TIMM50, EID2B, AC011500.3, PSMC4, MAP3K10, PRX, EGLN2, HNRNPUL1, TMEM91, TGFB1, ARHGEF1, RABAC1, ZNF574, CIC, PAFAH1B3, PRR19, ENSG00000213904, ETHE1, ZNF428, ZNF230, ZNF230-DT, ZNF226, AC138470.2, ZNF233,
TOMM40, ENSG00000267282, CLPTM1, ZNF296, ENSG00000267348, NKPD1, PPM1N, OPA3, ENSG00000279407, SIX5, ENSG00000267395, CCDC61, PTGIR, AP2S1, ARHGAP35, NPAS1, TMEM160, ZC3H4, BBC3, CCDC9, AC008532.1, INAFM1, PLA2G4C, LIG1, ZSWIM9,
EMP3, SYNGR4, TMEM143, KDELR1, CYTH2, LOC105372430, LMTK3, DBP, SEC1P, LOC105372432, BCAT2, FTL, PPFIA3, PIH1D1, ALDH16A1, FLT3LG, ENSG00000273189, PRR12, RRAS, PRMT1, MED25, PNKP, TBC1D17, AKT1S1, KCNC3,
NR1H2, TMEM277P, ENSG00000267905, ENSG00000269403, ENSG00000269388, LINC01530, ZNF613, ZNF614, PPP2R1A, ZNF765, ZNF331, MBOAT7, RPS9, AC245052.1, LENG8, LENG8-AS1, LENG9, RDH13, EPS8L1, PTPRH, PPP6R1, BRSK1, TMEM150B, KMT5C, RPL28,
ZNF628, ENSG00000269859, ZNF582, ZNF582-DT, ZNF548, ENSG00000269533, ZNF776, ZNF329, ZNF8-ERVK3-1, ZNF8-DT, ZNF8, ZNF497, ENSG00000269054, ENSG00000252211, ZNF324B, ZNF446, AC012313.7, CHMP2A, SH3YL1, ENSG00000289136, LOC100130731, ENSG00000236008, MBOAT2, ENSG00000290023, YWHAQ,
LOC105373418, AC082651.4, TAF1B, ENSG00000257135, FLJ33534, CIMIP5, ROCK2, AC099344.2, TTC32, ENSG00000271991, LAPTM4A, ENSG00000223734, HS1BP3, APOB, ATAD2B, TP53I3, ITSN2, ADCY3, DNMT3A, ENSG00000289567, ASXL2, RAB10, TMEM214, OST4, KHK,
SLC5A6, ATRAID, GTF3C2, GTF3C2-AS2, GCKR, CCDC121, GPN1, SUPT7L, SLC4A1AP, ENSG00000227938, TRMT61B, LCLAT1, BIRC6, ENSG00000119812, STRN, SULT6B1, CEBPZOS, PRKD3, PRKD3-DT, ENSG00000229692, SOS1, PPM1B, ENSG00000273106, ENSG00000285542, RHOQ,
ATP6V1E2, AC016722.1, MSH2, MSH6, LOC105374593, FOXN2, PPP1R21, ENSG00000272663, AC008280.3, RPS27A, CLHC1, CCDC85A, SANBR, AHSA2P, USP34, USP34-DT, LOC107985767, ENSG00000289855, MDH1, WDPCP, VPS54, LINC02579, SLC1A4, SPRED2, ETAA1,
PPP3R1, AC017083.1, AAK1, AC092431.1, GMCL1, LINC01816, C2orf42, TEX261, ENSG00000258881, DYSF, ENSG00000289615, RPSAP28, TET3, ENSG00000257800, BOLA3, BOLA3-DT, RTKN, INO80B, INO80B-WBP1, LBX2, LBX2-AS1, PCGF1, AUP1, HTRA2, GCFC2,
AC005034.6, SUCLG1, ENSG00000289076, DUXAP1, TMSB10, AC022210.2, TGOLN2, RETSAT, ELMOD3, CAPG, GGCX, VAMP5, RNF181, ENSG00000288858, USP39, C2orf68, ST3GAL5, IMMT, AC009309.1, MRPL35, MIR4435-1, KRCC1, EIF2AK3-DT, ENSG00000287362, STARD7,
NCAPH, CNNM3, ENSG00000289135, COX5B, TMEM131, TXNDC9, EIF5B, IL1R1, TSLIG2, ENSG00000272994, FHL2, UXS1, LIMS1, GCC2-AS1, MTLN, BUB1, LOC105373554, BCL2L11, MIR4435-2, TTL, ENSG00000231747, CKAP2L, DDX18, PTPN4, MAP3K2,
MAP3K2-DT, IWS1, SFT2D3, WDR33, SMPD4, MZT2B, LINC03124, MGAT5, R3HDM1, SPOPL, ENSG00000228043, QTMAN, ZEB2, AC104777.1, RBM43, ARL5A, ARL6IP6, PRPF40A, AC012501.2, MTND5P30, MTND4P28, WDSUB1, BAZ2B-AS1, MARCHF7, AC009961.1,
SCN9A, ABCB11, PPIG, SSB, SP5, LINC01124, GAD1, AC007405.2, METAP1D, ENSG00000230104, LNPK, AC074286.1, AGPS, AGPS-DT, IFT70B, IFT70A, PDE11A, PRKRA, PJVK, FKBP7, ENSG00000237298, CWC22, ENSG00000286152, ZC3H15, ASNSD1,
ASDURF, ENSG00000286165, PMS1, ORMDL1, NAB1, AC006460.2, DNAH7, HECW2, GTF3C3, SF3B1, MOB4, HSPD1, SATB2, SPATS2L, KCTD18, NIF3L1, PPIL3, ORC2, ENSG00000183308, CASP8, TMEM237, AC007279.2, NBEAL1, RAPH1, NDUFS1
